Organism: Homo sapiens
Source: Harmonizome dataset Pathway Commons Protein-Protein Interactions
Set type: interacting protein
Association: protein-protein associations from low-throughput or high-throughput protein-protein interaction data
Measurement: association by data aggregation

Genes (9):
- UBE2K (ubiquitin conjugating enzyme E2 K)
- RIPK2 (receptor interacting serine/threonine kinase 2)
- UBC (ubiquitin C)
- CASP7 (caspase 7)
- XIAP (X-linked inhibitor of apoptosis)
- HSPA5 (heat shock protein family A (Hsp70) member 5)
- CRYAB (crystallin alpha B)
- TRAF2 (TNF receptor associated factor 2)
- NOD2 (nucleotide binding oligomerization domain containing 2)

Set: CASP12
caspase 12 (gene/pseudogene). Caspases are cysteine proteases that cleave C-terminal aspartic acid residues on their substrate molecules. This gene is most highly related to members of the ICE subfamily of caspases that process inflammatory cytokines. In rodents, the homolog of this gene mediates apoptosis in response to endoplasmic reticulum stress. However, in humans this gene contains a polymorphism for the presence or absence of a premature stop codon. The majority of human individuals have the premature stop codon and produce a truncated non-functional protein. The read-through codon occurs primarily in individuals of African descent and carriers have endotoxin hypo-responsiveness and an increased susceptibility to severe sepsis. Several alternatively spliced transcript variants have been noted for this gene. [provided by RefSeq, Feb 2011] (NCBI Entrez Gene Database, 100506742)
Link: http://www.ncbi.nlm.nih.gov/gene/100506742
